Organism: Homo sapiens
Source: Enrichr library Jensen COMPARTMENTS
Set type: proteins located in a subcellular compartment
Resource: http://compartments.jensenlab.org/

Genes (122):
ADGRV1 AGRN ANK1 ANK2 ANK3 ATP1A2 BACE1 BHLHE22 BTNL2 CACNA1H CHRM1 CNDP2 CNR1 CNTNAP1 CNTNAP2 CSN3 CYS1 DMD DNM2 DOK7 DPYSL2 ENPEP FGF11 FGF12 FGF14
FGF17 GDNF GJA1 GLDN GRM2 HTR1A IQCJ IQCJ-SCHIP1 JPT1 KCNA1 KCNA2 KCNE2 KCNH2 KCNK2 KCNQ2 KCNV2 KDR KIDINS220 KIF5B KIF5C LIAS LTA4H MARCHF7 MPZ MYT1L
NAV1 NDUFC2 NFASC NFKBIZ NGF NOVA2 NPBWR1 NPW NRCAM OMG P2RX3 P2RX4 PAPSS1 PDZD2 PICALM PIGU PKD2L1 PKP2 POU3F2 PRSS21 PTPRZ1 PUM2 PVALB REST RNF121
RNPEP SCHIP1 SCN10A SCN11A SCN1A SCN1B SCN2A SCN2B SCN3A SCN3B SCN4A SCN4B SCN5A SCN7A SCN8A SCN9A SCNN1A SDC3 SHPK SIVA1 SLC6A3 SLC8A1 SLC8A2 SNTB2 SPTAN1
SPTBN1 SPTBN2 SPTBN4 ST8SIA2 SV2A SYT4 TAF9B TAOK2 TBC1D24 TBX19 TMTC1 TNC TRIM25 TRPM3 TRPM5 TRPV1 TRPV3 TRPV4 UTRN VCAN VPS45 XK

Set: voltage-gated sodium channel complex
